microRNA: rno-miR-190a-5p
Species: Rattus norvegicus
Database: miRDB v6.0
Method: targets predicted by MirTarget, scored from 50 to 100; a score above 80 is most likely real

Predicted targets, score 80 to 90 (20):
Slitrk1 Samd4a Pptc7 Spry1 Arpc5 Ahcyl2 Map1b Tank Smc6 Pgr Dag1 Tbc1d14 Wdr44 Sec14l1 Ythdf3 Rbak Esd Cdkn1b Necab3 Gphn

Predicted targets, score 90 to 100 (16):
- Adgrb3 (adhesion G protein-coupled receptor B3)
- Cebpa (CCAAT/enhancer binding protein alpha)
- Elavl4 (ELAV like RNA binding protein 4)
- Epc2 (enhancer of polycomb 2)
- Heca (HECA ribonucleoprotein granule regulator)
- Kcnq5 (potassium voltage-gated channel subfamily Q member 5)
- Kdm1b (lysine demethylase 1B)
- Neurod1 (neuronal differentiation 1)
- Nlgn1 (neuroligin 1)
- Phlpp1 (PH domain and leucine rich repeat protein phosphatase 1)
- Slc17a6 (solute carrier family 17 member 6)
- Slc20a2 (solute carrier family 20 member 2)
- Tdrd5 (tudor domain containing 5)
- Trim36 (tripartite motif-containing 36)
- Wsb1 (WD repeat and SOCS box-containing 1)
- Zfp292 (zinc finger protein 292)
